Organism: Arabidopsis thaliana
Source: Gene Ontology annotations
Aspect: biological process
Evidence codes: IBA biological aspect of ancestor; IEA electronic annotation; IGI genetic interaction; IMP mutant phenotype; TAS traceable author statement

Genes annotated directly (11):
- AT2G36810 (ARM repeat superfamily protein): acts upstream of or within, IMP PMID:9210330
- PIL5 (phytochrome interacting factor 3-like 5): acts upstream of or within, TAS PMID:16359394; IMP PMID:16740147
- SGR2: acts upstream of or within, IMP PMID:11826297
- UNE10 (basic helix-loop-helix (bHLH) DNA-binding superfamily protein): acts upstream of or within, IMP PMID:31732705
- AT5G14090 (regulator of nonsense transcript protein): acts upstream of or within, IGI with AT1G17400, AT1G72490 PMID:28765510
- EGY1 (Peptidase M50 family protein): acts upstream of or within, IMP PMID:15659096
- GRV2 (DNAJ heat shock N-terminal domain-containing protein): acts upstream of or within, IMP PMID:15466218
- GIL1 (glucose-6-phosphate isomerase, putative (DUF641)): acts upstream of or within, IMP PMID:16640600 | involved in, IEA; IBA
- SGR5 (C2H2-like zinc finger protein): acts upstream of or within, IMP PMID:9210330
- AT1G42430 (inactive purple acid phosphatase-like protein): acts upstream of or within positive effect, IMP PMID:34367195
- VAM3 (Syntaxin/t-SNARE family protein): acts upstream of or within, IMP PMID:8819871

Genes annotated directly: involved in, IEA (11):
- AT4G34080 (myosin-4 protein (DUF641))
- AT4G33320 (myosin-4 protein (DUF641))
- AT2G30380 (MYB family transcription factor)
- AT2G17990 (polyamine-modulated factor 1-binding protein)
- AT4G36100 (Sec1/munc18-like (SM) proteins superfamily)
- AT2G45260 (myosin-4 protein (DUF641))
- AT3G60680 (DUF641 family protein (DUF641))
- UNE1 (intracellular protein transporter, putative (DUF641))
- AT3G14870 (hypothetical protein (DUF641))
- AT1G53380 (hypothetical protein (DUF641))
- AT2G32130 (intracellular protein transporter, putative (DUF641))

GO term: negative gravitropism
The orientation of plant parts away from gravity.
Identifier: GO:0009959
Parent terms: is a gravitropism
